# glycosylphosphatidylinositol-N-acetylglucosaminyltransferase (GPI-GnT) complex

Organism: Mus musculus
Source: Gene Ontology annotations
Aspect: cellular component
Evidence codes: IBA biological aspect of ancestor; IDA direct assay; IEA electronic annotation; ISA sequence alignment; ISO sequence orthology; ISS sequence or structural similarity

An enzyme complex that catalyzes the transfer of GlcNAc from UDP-GlcNAc to an acceptor phosphatidylinositol, the first step in the production of GPI anchors for cell surface proteins. The complex contains PIG-A, PIG-C, PIG-H, PIG-Q, PIG-P, and DPM2 in human, and Eri1p, Gpi1p, Gpi2p, Gpi15p, Gpi19p, and Spt14p in budding yeast.

Genes annotated directly (8):
- Pigyl (phosphatidylinositol glycan anchor biosynthesis, class Y-like): part of, IBA; ISO
- Pigq (phosphatidylinositol glycan anchor biosynthesis, class Q): part of, IDA PMID:10373468; ISO; IEA
- Dpm2 (dolichyl-phosphate mannosyltransferase subunit 2, regulatory): part of, ISO; ISS
- Pigc (phosphatidylinositol glycan anchor biosynthesis, class C): part of, ISO; ISS; IBA; IEA
- Pigp (phosphatidylinositol glycan anchor biosynthesis, class P): part of, ISS; ISO; ISO PMID:10944123
- Pigh (phosphatidylinositol glycan anchor biosynthesis, class H): part of, IEA; ISO; ISS; IBA
- Pyurf (Pigy upstream reading frame): part of, ISA PMID:16162815
- Piga (phosphatidylinositol glycan anchor biosynthesis, class A): part of, IEA; ISS; IBA; ISO

Identifier: GO:0000506
Synonyms: GPI-GlcNAc transferase complex; GPI-GnT complex; GPI-N-acetylglucosaminyltransferase complex
Parent terms: is a membrane protein complex; is a endoplasmic reticulum protein-containing complex; is a transferase complex; part of endoplasmic reticulum membrane
